Malignant neoplasm of breast (part 2 of 2)
Homo sapiens, DisGeNET, all sources

UMLS: C0006142
Class: Neoplastic Process

Score below 0.1, mostly text-mined, continued:
LGALS9, LIG3, VWA5A, LOXL1, LRP5, LTB, LTBP3, BCAM, LY6E, MAGEA2, MAN1A1, MCM6, MAP3K3, MAP3K5, MEST, MGAT3, MGAT5, MIP, MAP3K9, MAP3K10, MAP3K11, MNT, MPG, MPZ, CITED1,
MSRA, MSX1, MSX2, MTAP, MT-ATP8, NUDT1, MTHFD1, MUC6, MYCL, MYH2, MYH10, MYH11, NAIP, NAP1L1, NDN, NDUFB3, SEPTIN2, NEDD8, NEO1, NFYA, NNAT, NMT1, NNMT, NPPA, NTS,
OAS3, OLR1, OXA1L, PAM, PCDH7, SERPINA5, PCP4, PDB1, PDC, SLC26A4, PFKM, PFN2, PGC, PKD2, PLAGL1, PLCB2, PLCG2, PLD1, PLEK, FXYD3, PLP2, PLXNA1, SEPTIN4, POLE, POR,
PPBP, PPIB, PPM1B, PPP1R2, PPP2R2A, PRCP, PREP, MAPK6, MAPK11, DNAJC3, PSMC3, PSMD3, TAS2R38, PTGDS, PTH1R, PTPN3, NECTIN1, RAB2A, RAD17, RAD23B, RAP1GDS1, RARRES2, RASA2, RBL2, RBM4,
RBP2, REV3L, RFC3, RFX1, RIEG2, RORB, RPL10, RPS15A, S100A10, SARS1, SRL, CCL7, CCL16, CCL25, CX3CL1, SDC2, SDC4, SEL1L, SELENOW, SH3GL1, SHMT2, PMEL, SIX3, SLC2A4, SLC7A1,
SLC25A1, SLCO2A1, SMARCA1, SMPD2, SMS, SNCA, SNTA1, SOX3, SOX11, SPAM1, SPRR2A, SSAV1, SSRP1, SSTR1, SSTR5, STAR, STAT2, STK3, AURKC, SULT1A2, SULT2A1, TAP2, TARBP2, TBXA2R, ELOC,
TCF7, TCF21, TEAD4, TMBIM6, TFAP2B, TFCP2, TGFBR3, THBS2, THPO, KLF10, NKX2-1, TKT, TLE1, TMPO, TNFAIP3, TNP1, TPD52L2, TPM2, HSP90B2P, TRPC3, TRPM2, TUB, TUBG1, TUFT1, TYR,
TYRO3, UBC, UBE2B, UBE2E2, UGDH, UGT2B4, UPP1, USP1, VGF, WIPF1, CLIP2, WNT3, WNT11, ZFX, ZNF32, ZNF35, ZNF143, MAP3K12, MEMO1, DNALI1, ST8SIA4, SLC39A7, MAFK, TUSC3, KAT6A,
BRD3, NCOA4, SLC25A16, TCL1A, CDR3, SLC14A2, MIA, DVL1P1, TKTL1, EPX, H4C9, ACOX2, H4C4, H4C6, H4C12, H4C11, H4C3, H4C8, H4C2, H4C5, H4C13, H4C14, CAVIN2, SMARCA5, RAE1,
PARG, IKBKG, IFITM1, CBX4, API5, KHSRP, PLPP1, USO1, HSD17B6, EIF3H, VAMP8, S1PR4, GPAA1, TNFSF12, TNFSF9, RIPK2, FADD, DLK1, HCAR3, CACNA1I, CACNA1H, BCL10, BTRC, SELENBP1, LIMD1,
HAP1, PKD2L1, SPAG9, USP8, PDLIM1, AIFM1, PCSK7, COX7A2L, MYOM2, OSMR, SLC33A1, DCLK1, DLGAP1, DLG5, NOG, TRIP13, NHERF2, LONP1, ZFYVE9, LIPG, RECQL5, RECQL4, SELENOF, NTN1, ATG5,
EEF1E1, VPS4B, GOSR1, EI24, CCL4L2, GDF3, RBM39, KIF20B, CTR9, BLTP2, SART3, SETD1A, TOX, RASSF2, SPATA2, GINS1, IQSEC1, SLC23A2, FGF19, THOC1, HNRNPDL, PTBP3, ABI1, BCL2L10, PARP2,
RANBP9, CERT1, ARPC1B, TSPAN1, ARPC2, FRY, TRAP1, OPTN, PDZK1IP1, ATP6AP2, LPAR6, ZNF197, RBM5, EIF1, NBR2, CNKSR1, MAEA, DLEU1, TLR6, KLF2, MICU1, TUBB4B, SYCP2, NOD1, RACK1,
PEMT, PIAS3, IFITM3, RAPGEF3, RBM14, FAM3C, MAD2L2, PIBF1, TADA3, NXF1, FBLN5, HYOU1, P3H3, GLRX3, PRDX4, ARL6IP5, SLC19A2, OLFM4, AKAP3, CCT4, CCT2, HEXIM1, RBCK1, ARID3B, TRIM16,
CELF2, TNFSF13B, USP39, NRG3, PLK4, SIX2, RAI2, RAI1, CHL1, GIPC1, CCR9, STARD10, HCP5, MALT1, BLCAP, UTS2, EHMT2, MORF4L1, PRDX3, CBX1, CNMD, TOPBP1, DNAJB4, RCAN3, FAF1,
POPDC1, CORO1A, NUDT5, POLI, KLK8, HPS5, TUSC2, CBX3, GABARAP, MGLL, ZNF652, MORC2, MAPRE1, PLA2R1, SNW1, KIN, PTGR1, NINL, PALLD, PHF8, KDM6B, SEPTIN6, MPRIP, RCOR1, KANK1,
ACSBG1, SULF1, FBXO28, ANKRD12, SIN3B, USP22, SIRT5, SIRT4, CBX7, SUZ12, SRRM2, RBFOX2, DNPEP, PSD4, DDAH1, RIGI, SNHG1, PLA2G15, SMPX, FLRT2, BRD1, KIF4A, PANX1, RAD54B, PGLS,
MTO1, BACE2, POC1A, RCHY1, SOSTDC1, PTPN23, PNKD, KANK2, TIPARP, TENM4, ATRNL1, KLK13, FBXO10, FBXO5, ERAL1, LHX6, AATF, CKAP2, HAVCR1, STEAP1, HBP1, NPTN, MLH3, SIGLEC7, PDE7B,
DKK2, PALD1, HCAR1, LSM1, PDLIM3, CRCP, BMP10, HTRA2, DCPS, SLC27A6, LINC00339, DROSHA, DNAJC15, FHOD1, PARVB, ICOS, RMC1, PADI1, A1CF, UBQLN1, ADGRE2, TMED5, ISOC1, NDUFA13, GAL,
MLXIPL, CPA4, NUSAP1, TFDP3, GOLM1, TLR8, FZR1, CHST15, POMP, ATRAID, PRRX2, ISYNA1, NOP16, NCKIPSD, PTRH2, CMPK1, TMEM8B, MAP3K20, SPA17, ADAM22, LINC00160, TERF2IP, EPB41L4A-DT, UGT1A8, PPP1R12C,
ERCC6L, PGPEP1, FNBP1L, SARS2, ODAM, TESC, LAMTOR1, PRPF38B, FANCL, MSTO1, APPL2, ASXL2, DRAM1, SYNJ2BP, MCM10, ZNF331, HES6, SMPD3, CHRNA9, UBE2Q1, ASAP3, DEPDC1, ATF7IP, CCAR1, AGK,
OGDHL, PRR11, TDP1, CMTR2, ST6GALNAC1, ECHDC1, ZNF395, UNC45A, ACSS2, ALG1, PCDHGB7, METTL3, LTB4R2, CCL28, DIABLO, BCCIP, PNO1, SMARCAD1, LXN, SMYD2, MEPE, ADAMTS9, PDXP, VANGL2, PBXIP1,
TENM2, KIDINS220, ARHGAP31, RPTOR, CFAP97, STIM2, USP28, PHRF1, MARK4, CYP4F11, PTBP2, NGB, PRUNE1, IL21, ACE2, HRH4, SLC25A19, SRR, PIEZO2, TINAGL1, SEMA4A, ROBO3, FBRS, NSD1, ARHGAP9,
PDIA2, ILRUN, ENGASE, CERK, P2RY12, CASD1, MRPL41, ZBTB10, RHPN1-AS1, CHAC1, MAPKAP1, DERL1, BRCC3, NOX5, PAGR1, TIPE2, RHBDF2, ARHGAP10, CENPU, E2F8, KDM8, PIP4K2C, WLS, TUBA4B, PIF1,
SPSB1, PREX2, CEP70, TNKS2, WNT5B, ZBP1, TRIM11, SNX27, SACK1D, ANP32E, RAB1B, KIF18A, AIF1L, FAM107B, SESN2, RHNO1, FERMT3, CRISPLD2, TLCD3B, ITCH, ROPN1L, EMILIN2, KAT8, ASCC2, LOXL4,
MINDY4, ING5, AKT1S1, ELOF1, BRSK1, LCOR, PLPP5, MAK16, AFAP1L2, GLYR1, KDM2B, FOXD2-AS1, PHF5A, MIR22HG, NKD1, TSPYL5, FGD3, SLC25A21, MLIP, MCU, LINC00473, TBL1Y, ANKRD44, WDR20, TMEM88,
TIMM50, UBE2Q2, MYOCD, FOXP2, EGLN3, UCN3, LACTB, MIR155HG, CARD16, SMYD4, ARL11, LRRK2, H4C16, TPPP2, TC2N, PAQR4, TIPE1, OSCP1, LINC00628, TSACC, IQGAP3, TSHZ2, CMPK2, RBM45, CPEB2,
DOCK11, S100A16, DYNLL2, E2F7, GPAT2, GPBAR1, PAQR3, KLB, FAM53A, SLC2A12, PEBP4, SLC5A8, DNAAF4, CITED4, DDX53, SYNPO2, CADM4, CT83, SLC36A1, ADGRF5, KDM1B, LINC00518, HOXA11-AS, SPDYA, RICTOR,
PCSK9, MAGEA2B, BCL9L, FGF14-AS2, PGP, FBXL19-AS1, CXCL17, KLK9, RSPO1, ZNF326, DOK7, RGMB, SCAI, LIN9, POTED, CLEC4D, LINC01139, ABCB5, CPP, SOX2-OT, LINC01193, SKA2, HCN1, PRAC2, NCR3LG1,
LINC01116, CCL4L1, CSAG3, USP17L9P, SMIM10L2A, MIRLET7E, MIRLET7I, MIR129-2, MIR130B, MIR15B, MIR181A2, MIR184, MIR186, MIR187, MIR196A1, MIR198, MIR199A1, MIR199A2, MIR208A, MIR219A1, MIR30D, MIR32, MIR9-1, TNFSF12-TNFSF13, MIR2052HG,
MIR151A, MIR302B, MIR328, MIR331, MIR346, MIR384, MIR422A, MIR4435-2HG, H4C15, MIR362, MIR18B, MIR433, MIR410, MIR491, MIR511, MIR498, MIR520C, MIR500A, MIR505, CERNA2, CRNDE, SMIM10L2B, MIR9-2HG, LINC00598, NME1-NME2,
MIR539, MIR411, MIR568, MIR569, MIR574, MIR592, MIR597, MIR652, SSX2B, NBAT1, MIR668, MIR454, MIR765, MIR675, ZGLP1, VTRNA2-1, MIR888, MIR665, MIR873, MIR301B, MIR543, MIR937, MIR874, EGOT, ST8SIA6-AS1,
MAPT-AS1, AGAP2-AS1, KIR2DS2, MANCR, LOC100288966, MIR1247, MIR1307, MIR1204, MIR1301, MIR1290, H3P41, LINC00673, MIR3646, LINC01133, LUCAT1, ADAMTS9-AS2, LINC00968, RBM14-RBM4, RPL17-C18orf32, MIR4728, MIR4732, H3P12, HIF1A-AS2, APOBEC3A_B, LSINCT5,
BLACAT1, PRNCR1, TRPM2-AS, IATPR, AK6, GHET1, CSAG2, SAILR, IRAIN, GACAT3, SIRT1-AS, SOX2-SRR2, LINP1, LNCRNA-ATB, H3P7, H3P24, H3P42, H3P47, AADAC, AAMP, AARS1, ABCB7, ABL2, ABR, ACADSB,
ACAT2, ACTA1, ACTC1, ACVR2A, ACVR2B, ACVRL1, ADARB1, ADCYAP1R1, PLIN2, ADH5, ADORA1, ADORA2B, ADRA1D, ADRA2C, GRK3, AP2A2, AEBP1, AHCY, AHSG, AK4, ALAD, ALDH1B1, ABCD2, ALOX5AP, ALPI,
ALPL, ALX3, AMBP, AMD1P2, AMELX, AMPD1, ANK3, SLC25A4, SLC25A6, ANXA13, APAF1, BIRC3, APOA4, APOC1P1, AQP7, AQP9, ARF4, RHOB, ARHGAP5, ARHGDIG, ARL2, ARSD, ARSF, ASCL1, ASCL2,
ASIP, ASNS, ASPA, ASS1, ATP1B1, ATP2B1, ATRX, KIF1A, BAGE, BCAT2, BCL2L1, BCL2L2, BCL7A, BCL9, TNFRSF17, BCR, BDH1, BNC1, BMP5, BMP8B, BNIP1, BOK, BPHL, ZFP36L2, BTC,
BTD, BTF3, BYSL, C4BPA, GAS8-AS1, CA11, CACNA1E, CAD, CALD1, CALML3, CALU, CAMLG, CAPNS1, CASP1, CASP5, CASP6, RUNX1T1, CBL, SERPINH1, CBR3, CCKBR, FLVCR2, CD1A, CD3D, CD3E,
CD5L, CD8A, CD22, CD27, CD86, ENTPD3, ENTPD5, ADGRE5, CDC5L, SEPTIN7, CDC25B, CDH4, CDH15, CDH17, CLGN, CEL, CENPE, CETP, CEACAM8, CHD1, CHD3, AKR1C4, CHGA, CHGB, CHM,
CHRNA5, CKB, CIRBP, CKS2, CLCA1, CLK2, CLN3, CLTA, CLTC, CCR3, LTB4R, CNGB1, PLK3, CNP, CNTN1, COL4A1, COL4A5, COL10A1, COL12A1, COL15A1, CORT, COX4I1, COX5B, COX6C, CPB1,
CPM, CRABP1, CRAT, CREM, CRIP1, CSNK2A2, CSNK2B, CSTF1, CTNNA1, CTNND2, CTRL, CTSG, CTSZ, CX3CR1, CYB5A, CYLC2, CYP2A7, CYP3A7, CYP2C18, CYP2D7, CYP2J2, CYP4B1, CYP11B1, DAB1, DGKA,
DAZ1, DCTD, DCX, DDC, DEFA1, DFFA, DFFB, DHODH, DHPS, DLAT, DLG3, DLX2, DLX5, DNM1, DNA2, DNM2, TRDMT1, DOCK3, DOK1, DPT, DPYS, DPYSL2, DPYSL3, SLC26A3, DRD1,
DRD3, DRD4, DRD5, DSC1, DSC2, DSG3, DSPP, SLC26A2, DUSP5, DUSP7, DUSP8, DUSP9, DYRK1A, E2F6, ECE1, EDA, S1PR3, EDN3, EFNA3, MEGF9, EIF2S1, EIF2B1, EIF2S3, EIF4B, EIF4G2,
ELF4, ELK4, EMD, EMP3, EN2, ENO2, ENSA, EPB41, EPB41L2, EPHB3, EPRS1, ERV3-1, ETV3, EVI2B, EWSR1, EXT1, EZH1, F2RL2, F11, FANCE, FAH, FANCB, FBN2, FCER1A, FCGR1BP,
FGA, FGD1, FGF9, FGL1, FHL1, FHL3, FKBP1AP1, FKBP1AP2, FKBP1AP3, FKBP1AP4, FOXG1, FOXD1, FOXL1, FOXE1, FOXS1, FLG, FLII, MLANA, FLT3, FLT3LG, FMO5, FPR1, FRA6E, FRA7H, CENPI,
FTH1P3, FTL, FUCA1, FUT2, FUT3, FUT6, FYB1, GABRA3, GAD2, GALNS, LRRC32, GAS1, DRC4, GATA6, GBX2, GCNT2, GCSH, GCY, MSTN, B4GALT1, GHRHR, GIP, GLA, GM2A, GNAQ,
GNB1, GOLGA1, GOT1, GPLD1, GPM6B, CCR10, XCR1, GPR17, GPR19, GPR35, GRK4, MKNK2, GPT, GPX7, GRIN1, GRM4, GSR, GSTM4, GSTM5, GTF2I, GUCY1B1, GYPB, GYPE, GUCY2D, GZMM,
H2BC5, HADHA, HARS1, HELLS, CFH, CFHR1, HIP1, UBE2K, HIVEP2, HK1, HLA-DOB, HLA-DRA, HLA-DRB3, HLA-DRB5, HLA-E, HMBS, HMGCS2, HNRNPF, HOXA6, HOXB1, HOXB2, HOXB4, HOXB8, HOXC@, HOXC6,
HOXD1, HOXD3, HPS1, HPX, ERAS, HRH1, HSPA1A, HSP90AA2P, HSPE1, DNAJB1, NDST1, FOXN2, HTN3, HTR1B, HUS1, IAPP, ICAM4, ID2, IDH1, IDS, CFI, IFN1@, IFNAR1, IFNGR1, IFNGR2,
IFNW1, IGHG3, IGHMBP2, IL12B, ILF2, IMPDH1, IMPDH2, INCENP, INHBB, INPP5D, INPPL1, IRF4, ITGA1, ITGA7, ITGAM, ITGAX, ITIH2, ITIH4, ITPKA, JAK3, JUP, KCNA1, KCNK1, KCNN4, KIF3C,
KIF5A, KIF5B, KIR2DL3, KLC1, KIF22, KRT1, KRT2, KRT81, LAMA3, LAMA5, LAMB3, LAMP1, LAMP2, LBP, LCP1, LDHC, LHB, LIG1, LIMK2, FADS1, LMNB1, LRP2, LSS, LTBR, LY75,
LYZ, CAPRIN1, NBR1, SMAD5, SMAD6, MAGEA5P, MAGEA12, MAP2, MAT1A, MATK, MATN1, MAX, MBD1, MC1R, MCM5, ADAM11, MEF2A, MEFV, MAP3K4, MFAP4, MGAT1, CD99, MICB, ATXN3, MLN,
MMP12, MNAT1, MSH4, MT-CO3, MTM1, MT-ND2, MT-ND3, MT-ND4, MT-ND5, MTX1, MUC3A, MUC5AC, MMUT, MYH6, MYL4, MYO1C, MYO1D, MYO5A, MYO6, NCAM2, NDP, NDUFB9, NDUFS4, NEFM, NEFH,
NFATC1, NFATC4, NFE2L1, NFIB, NFIC, NFIL3, NID1, NKX3-1, NODAL, CNOT3, NOVA1, NOVA2, PNP, NPPB, NPR1, NPY5R, SLC11A2, NRDC, NRL, NTF4, NTRK2, ROR2, NUP88, NR4A2, OAZ1,
OGDH, OGN, OPCML, SIX6, ORC4, OTX1, OTX2, OXT, P2RY6, P4HA1, PAH, REG3A, PARN, PCBP1, PCNT, PCSK1, PCSK5, CDK16, CDK18, PDCD2, PDE4A, PDE4B, PDE8A, PDGFB, PDHB,
PDK4, PEG3, PENK, PFDN4, PFKFB2, PFKP, PGAM1, PGD, PGM3, ABCB4, PHF2, PHKG2, SERPINA1, SERPINB9, PIK3C2A, PIK3C2B, PIK3C3, PITX1, PKD3, PKLR, PLA2G2A, PLAGL2, PLCB4, PLTP, PLXNA2,
PNMT, UBL3, PON2, PPAT, PPID, PPP1CA, PPP1R3C, PPP1R7, PPP2CA, PPP2R1A, PPP2R5E, PPP4C, PPP3R1, PPP5C, PPT1, NPY4R, PRB4, PRIM1, PRIM2, PRKACA, PRKACG, PKIB, PRKCE, PRKCH, PRKCQ,
PRKCSH, MAPK10, MAPK13, MAP2K3, PRM1, PROC, PRSS3, PRSS8, PSEN1, PSMB4, PSMB5, PSMB7, PSMB8, PYY, PSMB9, PSMD1, PSMD2, PSMD7, PTGER2, PTGER3, PTK7, TWF1, PTMA, PTMAP4, PTPRG,
PTPRK, PTPRM, PTPRN2, RAD1, PYGB, PYGM, RAB3A, RAB5B, RAG2, RAP1B, RAP2A, RAP2B, RAPSN, RARS1, RARRES1, ARID4A, RBL1, RBMS2, RBMY1A1, RENBP, RGS3, RHAG, RHEB, RMRP, RN7SL1,
RNF6, RNU2-1, RNY1, ROM1, RPL5, RPL7A, RPL13, RPL24, RPL29, RPL39, RPL36A, RPS16, RPS19, RPS27A, RTKN, RTN1, RXRG, RYR3, S100A2, S100A12, VPS52, ACSM3, SALL2, TSPAN31, SAT1,
ATXN1, ATXN7, ATXN8OS, SCN1B, SCN2A, SCN3A, SCN4B, SCNN1A, CCL3, CCL11, CCL14, SDF2, SDHA, SEA, SEC14L1, SRSF2, SRSF5, SRSF6, TRA2B, SFTPC, SFTPD, SGTA, ITSN1, SH3GL2, FBXW4,
SHOX2, ST3GAL3, SLC1A2, SLC3A1, SLC4A1, SLC5A1, SLC5A2, SLC6A6, SLC7A2, SLC8A1, SLC11A1, SLC16A2, SLC18A1, SLC22A1, SLC22A5, SLIT3, SMARCB1, SMARCC1, SMN1, SMN2, SIGLEC1, SNAPC1, SNRPD1, SNRPN, SORD,
SOX12, SPINK1, SPN, SPOCK1, SPRR1A, SRD5A1, SRI, SRMS, RO60, SSR1, ST2, STK4, STX1A, STX3, STYX, SULT1C2, VAMP1, VAMP7, SYN1, TAF7, TALDO1, TBL1X, TBP, TBX5, TCEA1,
TCEA2, TCEA3, HNF1A, TCF12, TCF20, TCN1, TRBV20OR9-2, TDG, CRIPTO, TEAD1, TEP1, TF, TFE3, THBD, THBS4, THOP1, TIAL1, TJP1, TLE4, TLN1, SEC62, NR2E1, TSPAN8, TMOD1, CLDN5,
TNFAIP2, TNFAIP6, TNNC1, TNNT1, TOP2B, TOP3A, TPH1, TPM3, TRAF1, TRAF3, TRO, TRPC6, TSHR, TSPY1, EIPR1, GFUS, TTF1, TTR, TNFSF4, UBE2D2, UBE2D3, UBE2V2, UCHL3, UMOD, UCK2,
USF2, USH2A, VCL, VCP, VIPR2, VLDLR, BEST1, VRK2, WNT6, WNT7A, WNT9A, YES1, YWHAE, ZAP70, ZIC1, CNBP, ZNF23, ZNF24, ZNF121, ZBTB35, VEZF1, ZNF224, ZNF236, ZYX, PTP4A1,
LRP8, SCLC1, SEMA3B, SLBP, LAP, FZD3, ST7, CSRP3, MLF2, AD5, ALX1, CDK2AP1, DPF3, GPR68, ANP32A, ST8SIA2, COIL, AKAP1, GDF5, CHAF1B, ESS2, KDM5C, BRAP, FZD6, H2AC20,
H2BC8, H2BC7, H2BC6, H2BC10, H2BC21, PIP5K1A, PLA2G6, PLA2G10, SPARCL1, SNHG3, LTBP4, RASAL1, CUL4B, CUL2, KLF11, IRS4, CDC42BPA, GEMIN2, PIK3R3, MMP23B, MMP23A, HAT1, GAS7, YBX3, CAMK1,
BARX2, PIR, AP3B1, CDC14A, TCAP, YARS1, MADD, PDLIM4, PRKRA, TMEFF1, RGS20, NOP14, PLA2G4C, RUVBL1, PSMG1, UNC5C, RTCA, AOC3, KCNK5, ABCB11, LAMTOR3, EIF3C, EIF3D, EIF3G, GALNT4,
B3GALT4, TRADD, TNFRSF25, EED, RNMT, TNFRSF14, RGS11, CDKL1, FGF17, CES2, GGH, AKAP4, ALDH1A2, LDB1, SGPL1, FUBP1, ZPR1, SLC5A6, EIF2B4, EIF2B2, EIF2B5, CPNE3, CCNA1, AP1S2, CACNA1G,
MBD4, KYNU, MGAM, P4HA2, USP13, RPS6KA4, TNFSF18, CLIC3, BRSK2, BAZ1B, CCRL2, TAAR5, DOK2, CLDN12, ASH2L, CLDN10, BPY2, PKMYT1, DNAJA3, USP6, USP2, SLC16A6, CNOT9, PRPF4, PRPF3,
CCNB2, ARHGEF1, ATG12, PDCD5, HGS, DYRK1B, TMSB10, SCAF11, RASSF9, BUB3, SLC16A7, MSC, GCM2, GPR50, CACNA2D2, GPR55, S1PR2, CD83, COPS2, TRIP4, CNOT8, RPL23, LHX2, ITGBL1, RAB9A,
NRXN3, STOML1, LPXN, TMPRSS11D, FADS2, CYP7B1, NCR2, MED23, MED7, ITM2B, ITM2A, PCYT1B, KIF23, RPH3AL, ADAMTS4, ADAMTS3, ADAMTS2, GAL3ST1, SCAMP1, TP53I11, NRG2, IGDCC3, RAB3D, APBA3, MACROH2A1,
BABAM2, CDC42BPB, WTAP, PITPNM1, NFE2L3, CARTPT, FEZ1, ZNF592, MICAL2, SOCS5, ZNF516, CEP135, SAFB2, EIF5B, IPO13, VGLL4, UBE3C, CROCC, CEP57, USP6NL, NOS1AP, DOCK4, SLK, TM9SF4, PIEZO1,
IST1, ARHGEF11, TRIM14, ZBTB24, HEPH, PPP1R26, MAGI2, TLK1, TOX4, RHOBTB1, NUAK1, FIG4, UBAP2L, MRC2, ATP2C2, ARNT2, SEC16A, KBTBD11, PUM3, HS3ST3B1, HS3ST3A1, USP3, TNFSF15, MED13, CCS,
NR1D2, FGFBP1, SLC12A6, SH2B3, FRAT1, TROAP, SH2D3C, DNAJB6, SMC4, UBA2, SAE1, IL18BP, DPP3, HUWE1, GPC6, PPIF, KIF20A, ACTR1B, RASGRP1, PDIA6, CLEC3A, FAM13A, MBNL2, ABI2, WASF2,
TSHZ1, ALG3, MPHOSPH10, DHRS2, MPZL2, USPL1, PSMD14, PRG4, ANGPTL7, KLRG1, GDF11, TRIB1, RASGRP2, GPHN, RABEPK, SPRY2, STAM2, ZMPSTE24, STAG1, LILRB2, APBB3, LANCL1, SMYD5, TFG, TRIM22,
CACNG2, IRF9, BTN3A3, CPQ, BASP1, IFI30, MERTK, ZNHIT1, TIMM44, CAP2, VAT1, STK25, ENOX2, SEMA6B, SEMA4F, APPBP2, DDX17, IFI44, NPC2, GNLY, PRPF8, CDC42EP3, PAIP1, PAICS, TRIM3,
NPRL2, CAMKK2, YKT6, SPINT2, KHDRBS3, CD226, CGRRF1, GNA13, DLL3, SLC12A7, OGA, NFAT5, YME1L1, MAP3K2, PLK2, ZMYND11, ARPP21, NEK6, NCKAP1, CYSLTR1, GJB6, HSPH1, FRS2, ALDH1L1, POLR1G,
RUVBL2, ME3, C1QL1, WDR3, CPSF4, JTB, GADD45G, EDAR, COPS8, TMED2, EBNA1BP2, COPS6, KCNQ1OT1, IMMT, SLC38A3, SDS, SLC27A4, SLC27A2, TENT4A, CPSF6, SPACA9, ADAMTS8, ADAMTS5, PRSS23, KRR1,
CIT, CD160, ZWINT, PLAAT3, HHLA2, STRAP, ADAMTS6, MAP4K1, AKAP10, DUSP10, RASSF8, PDCD10, ZHX1, SLC6A14, HRH3, XPOT, NRM, USP18, TREX1, ECD, SYNPO, CLCA4, IKZF3, IKZF2, ATF5,
PUF60, CHSY1, CILK1, CNKSR2, FASTKD2, DZIP1, INPP5F, ANKRD6, CARD8, SACM1L, FAN1, NCBP2, ATF6, SEPHS2, SCAP, TRIM32, PAXIP1, NT5C2, CEP131, RAB21, FAIM2, USP33, MYT1L, TNIK, PDS5B,
ZHX3, CMTR1, HECW1, PEG10, ARHGAP26, KIF1B, CUL9, ANKLE2, LPIN1, RFTN1, DIP2A, PHLDB1, CYFIP1, FBXL7, GSE1, ARL6IP1, MLC1, SIK2, TMEM131L, PDS5A, MINAR1, OTUD3, DDHD2, CAMTA1, MCF2L,
ADGRL2, ADGRL3, MGRN1, NEMP1, DMXL2, DNAJC13, TUT4, NEDD4L, SYNM, SUN1, ZNF629, ARHGEF12, PUM2, SRGAP2, ECPAS, PIP5K1C, ZFPM2, TMED3, RYBP, GPR161, RHOQ, TARDBP, OTP, SF3B3, CBX6,
TRAM1, ISCU, POFUT1, CABIN1, NNT, MMD, ATP6V0A2, TSPAN12, PADI4, PRG1, CASP14, FAM215A, PHLDA3, RUSC1, CBLC, EDC4, SLC7A11, CEMIP2, PRKD3, PPIL2, ARHGAP8, IFIT5, SHC2, RASGRP3, BRI3,
TNFAIP8, TXN2, POU2F3, ASF1A, ARMC8, PRKD2, PAMR1, TMEM158, ZDHHC5, CLIC4, NECTIN3, SYF2, VIRMA, EGFL6, NGDN, L3MBTL1, RPAP1, GIGYF2, RAI14, HERC4, TANC2, WSB1, SPAG8, PTTG3P, FBXW8,
PLA2G2D, FGF21, EHF, RGS17, MYEOV, GREM1, SNORD24, CHORDC1, CYFIP2, TPK1, ZBTB32, ACAD8, LAMP3, MTBP, B3GAT1, DKK4, INPP5J, CPNE7, INTU, GNMT, PCDH17, HPLH1, RND1, TNRC6A, UBE2S,
PCSK1N, STK39, DESI1, EML4, SLCO4A1, SLCO3A1, SLCO1B3, REM1, MAGEH1, NOB1, NTMT1, HIPK2, KLF15, NDUFAF4, PHPT1, LGALSL, CFAP20, TMOD4, CYP2S1, REPIN1, TRPM5, CNOT7, TRA2A, GPSM2, CCDC106,
GPR132, DSE, PKN3, ANAPC4, DNMT3L, IL19, SLC25A24, PRICKLE4, NRBF2, RHOD, SLC39A2, OBP2A, ERO1A, SOX8, VSX1, SOCS7, EHD2, TAX1BP3, RRM2B, G0S2, NOX3, GALNT9, DEF6, GEMIN4, ANO7,
NEUROG3, TRAT1, HEBP1, DERL2, MRPS18C, PRLH, LAP3, RPS27L, APIP, TMX2, CRYL1, SH3GLB1, PHF20L1, INSIG2, CHCHD2, SLC45A2, LINC00328, JPT1, EGFL7, DBR1, GPN3, NIN, ZDHHC2, CLDN18, PHF20,
NT5C3A, PIPOX, DNAJC27, TLR7, GMPR2, CD320, ZDHHC3, ARMCX1, SLC25A37, PLAC8, SPG21, DACT1, TAOK3, ZMYND10, PRKAG2, POLK, SNX9, ANAPC7, SCARA3, VGLL1, REV1, NAT8B, LIMA1, RTCB, TRIAP1,
UFC1, ETV7, DTL, TMEM14C, ANAPC11, RAB6B, IL23A, LARP7, AZIN1, TRIM33, METTL13, PIGT, CHMP3, RASD1, MPC1, NLK, ACSL5, ZNF44, RAB23, RAPGEF6, GHRL, RTEL1, KDM3B, IL17D, TM6SF1,
LRP1B, STX18, BCO1, PRKAG3, IL20RA, FGFRL1, DUOX1, SLC37A1, SETD4, CHRAC1, NANS, CYCS, SLC38A2, DNAJC10, SSH1, RIN2, TAF7L, DGCR8, CCHCR1, EPB41L4B, UGT1A6, LZTFL1, DDX56, CCNJ, PAF1,
UGT1A4, CRLS1, RRN3, MARCHF5, ZRANB1, BTG4, MED18, TRIT1, DYM, GIPC2, LRRC49, GDPD2, ST7L, ANKHD1, BLTP3A, NCAPG2, CDKAL1, DUSP23, ADPRS, SOHLH2, SDHAF2, AIRIM, TIPIN, PIGX, TMEM70,
PIH1D1, CDCA4, TYW2, SUSD4, TMEM45A, ARGLU1, GPATCH2, ARHGAP17, PNPO, MRPS18A, PLEKHG6, MAP1S, ATAD3A, LRRC1, UBA6, OGFOD1, DNAI7, STYK1, PI4K2A, IMPACT, LGR4, LRRC59, BATF3, PLXNA3, SUPT20H,
TENT5A, OTUB1, PRR5, STAP2, THUMPD1, CHD7, SLC48A1, BCAS4, RNF126, NBPF1, RABL6, VAC14, CCDC88A, IPO9, IQCC, ASF1B, HHAT, PARVA, INAVA, H2AJ, ZNF415, DEPDC1B, CSGALNACT1, CACNA2D3, FOXJ2,
DOK5, VPS11, DCAF6, SELENOS, CISD1, USE1, RCC2, AJAP1, SLC50A1, KLHL7, PCDHG@, PCDHB@, PCDHA@, TEX15, TEX14, RNF17, RNF20, CPXM1, PARD3, SLC7A10, DNAJC12, MMP26, EIF5A2, CLDND1, JPH1,
BARHL1, BDH2, THAP10, MAP3K7CL, C1GALT1, NMUR2, PAK6, CA10, BMAL2, DUSP22, ENY2, RGMA, PARP6, KIF15, CTNNBIP1, CCNL1, CYSLTR2, KMT5AP1, REXO4, CAMK1D, CD177, RTN4, RALGAPB, GJC2, CORO1B,
VARS2, SLC39A10, SELENON, SENP7, ZNF304, TTYH1, RHOJ, SPC25, SLC24A3, NDRG3, BIRC6, TBC1D24, GRAMD1B, NLGN4X, MAVS, HACE1, MICAL3, PCDH10, KIF17, WDR48, TSHZ3, NHSL3, EPB41L5, CHD8, USP37,
MIER1, NCOA5, G6PC2, LSM2, CCDC181, MUC3B, RBPJP4, CTDSP1, TP53INP2, CREBZF, RPRD1B, OVOL2, OPRPN, SCAF1, HIVEP3, UBL5, SIGIRR, SCPEP1, MYG1, EDA2R, HPSE2, IGAN1, ALX4, PROK2, CHP2,
NECAB3, TP53AIP1, ERVK-6, PERP, CDH23, PBLD, MCCC2, PARVG, CENPK, RTP4, MAGEF1, SLC39A8, P3H1, PDLIM2, ARHGEF28, SIL1, HHIP, CDH22, DCLRE1C, ATG3, CPEB1, GIGYF1, NUCKS1, ACBD3, DEPTOR,
CYP3A43, FBXL17, NIBAN2, NABP1, PAPOLG, CENPH, PINK1, CDK15, ZFP69B, WNK2, DLK2, CUEDC2, PVRIG, DDX54, FA2H, TMEM43, IRX3, MMEL1, HMGN5, NKAP, CERS4, NAA16, PPP1R3B, NLRX1, RIOX1,
MORC4, NPEPL1, TBL1XR1, RERGL, FBXO31, SHCBP1, HAND2-AS1, AGBL2, FAM124B, CSPP1, CPSF7, CBLL1, MAP9, HDAC11, GGNBP2, PRR5L, CYBRD1, SETD6, SCD5, CPED1, STN1, ESRP2, C10orf88, TRIM46, MUS81,
HKDC1, ALPK1, WDR26, CPEB4, ZKSCAN3, COASY, TSGA10, ASXL3, EEPD1, DUSP16, KDM7A, ILKAP, ITFG1, SLC38A1, TMX1, GDPD5, TDRD3, MAGED4B, TXNDC5, ACTL8, CDT1, DIAPH3, DOCK8, PPP1R14C, ADAMTS12,
TLR10, SLCO5A1, VANGL1, TRIM56, SPRY4, MED25, QTRT1, PITPNM3, NUF2, TEX101, PARP9, TRAPPC9, RIOK1, MARVELD1, ATAD3B, RAB34, TBC1D10A, CDCA7, LRMDA, EIF2A, TATDN1, IMMP2L, SLC4A11, CCDC8, MAGT1,
RAB6C, USP44, RNASEH2C, BLTP1, TRAF7, TMEM126A, HSDL2, SARNP, HVCN1, SYVN1, MAP3K21, MCM8, MAP1LC3A, SLC12A8, ST6GAL2, USP38, USP32, TRIM63, SLC9A7, PPP1R9B, CCDC54, LOXL3, GPT2, SPSB2, KMT5C,
GPAT3, PLCD4, ABHD14B, ZNF496, MIR503HG, ZNF503, KLHL22, RIOX2, PTPN5, FBH1, PPP1R15B, ATG4C, MAEL, ATG4D, SACK1A, SNHG12, KRT90P, ALG2, MYLK2, RGS8, NKD2, DCLK3, GFM1, SCIN, NAV1,
ABCC10, SEC16B, AQP10, DYNC2I2, KCNH7, UNC5A, BMF, DUOXA1, CARMIL3, JPT2, L3MBTL4, BOD1, DERL3, SLFN11, CHRDL1, ZNF300, TMEM132C, SPECC1, ATXN3L, MILIP, ZNF276, PGAP3, ARHGAP18, SFXN1, ORMDL3,
ABCC12, BIRC8, CAVIN3, IL17F, MTFR2, CDCA5, KIF12, TMEM54, CMTM1, CYP2U1, PIK3IP1, SLC35A4, LINC00310, MAL2, PSMG3-AS1, CCDC85A, RHPN1, FBXO32, VASN, ATG4A, OMA1, UHRF2, ZNF501, TNFRSF13C, DNAAF10,
TGM7, GRIN3B, TOP1MT, CNTROB, LRG1, THEM4, ANTXR2, EXOSC6, MMP21, SFR1, FGD4, ALKBH2, FOXN4, SPPL3, TDRD9, TMEM219, USP43, TMEM132E, CYB5D2, TBC1D16, CPT1C, TDRD10, HMGB4, GOLT1A, UHMK1,
CIMAP3, BHLHE23, PIGU, TAF8, CD200R1, SETD9, EMB, NCOA7, MTPN, VPS37A, PXDNL, DBH-AS1, FUNDC1, UPRT, MAGEE2, PNCK, ACTRT1, GPR119, MUC17, ASB6, GATA5, NRSN1, SRXN1, SIRPA, MIB2,
MUC15, TTC36, OR2AG1, KRT80, A2ML1, FBXL14, SLC38A6, HAPLN3, NRG4, IL34, VMA12, CCBE1, SLC25A52, APCDD1, TMC4, SPC24, CREB3L4, HJV, PYHIN1, SHLD1, SIK1, AIFM3, LINC00309, BTLA, DAB2IP,
IRX2, PRSS3P2, AMOTL1, FEZF1-AS1, IQUB, ANKRD46, LRATD2, LINGO2, SHOC1, MOSPD2, RHOXF1, USP51, SLC35G1, TMTC3, CLEC14A, SPRED1, SLFN5, FBXO39, PLPPR5, CALML6, IFNLR1, HFM1, CCDC116, WBP2NL, RASSF6,
SGMS2, MIER3, BHLHA15, HTR3C, PSORS1C2, ADAMTS17, ADAMTS18, ASXL1, DNAJB1P1, AGO3, AGO4, PLPP4, IMMP1L, RILPL2, TMT1B, RMST, PAOX, ADCY4, CT62, MLKL, GGN, LINC00466, CRTC2, TET3, PIKFYVE,
TMEM17, ARL13B, FLCN, RDM1, HTRA4, TMEM26, TBATA, HYLS1, SLC37A2, DDIAS, LRTOMT, DOK6, OTUD1, HEPACAM, JMJD1C, UCMA, FAM171A1, ALKBH3, SKA3, ZUP1, OPN5, FOXK1, THSD7A, SRRM3, SACK1B,
MAPK15, RNASEH1, NEIL2, MMS22L, MSRB3, YTHDF3, BRWD3, RNF169, PROSER2, OR2T6, ANKK1, CT47A11, GPX6, FAM133B, ASPM, MAGI3, STEAP2, HS6ST3, NPAS4, HCA1, OR10A4, RASSF3, MUC19, LINC00641, CASC22,
NEK8, ZNF763, WDR62, ZFP82, MIR7-3HG, SLC25A41, MIR23AHG, RUSC1-AS1, MIF-AS1, STPG4, EPHA6, SUMF1, CTBP1-AS, LINC00491, MROCKI, SNHG15, DLX6-AS1, TRARG1, EIF4E3, CELIAC2, CHSY3, S100A7A, IFNE, HSR, HCAR2,
LINC01089, CLEC4G, ARMH1, APRG1, ARSI, TSPAN33, RSPO2, VSIG1, SIAH1P1, NANOS1, NEK5, STAC2, RSPO4, TMPRSS7, ZFP57, IGFBPL1, RBMY2DP, SLC35B2, AMIGO2, ARPIN, NUP43, ZACN, RGSL1, DND1, ASPG,
HDDC3, ENHO, SLC27A1, CA13, RBMY1D, HMGA1P7, SNHG5, C10orf143, C12orf75, SERPINA13P, RTL1, TIPE3, YPEL2, HRNR, MIR99AHG, LRRC75B, PCARE, TSPYL6, MUSTN1, LRRC26, C1QL3, BRCA1P1, FENDRR, LINC00668, HAGLR,
CASC15, KPNA7, IFITM10, CUEDC1, LINC01561, ANKHD1-EIF4EBP3, MIRLET7A1, MIRLET7A2, MIRLET7D, MIRLET7F1, MIR101-1, MIR124-2, MIR125B1, MIR128-2, MIR133A1, MIR147A, MIR16-1, MIR197, MIR217, MIR218-2, MIR24-1, MIR28, MIR33A, MIR92A2, MIR95,
PIM3, SMIM22, MAP1LC3C, NRARP, BPY2B, BPY2C, MIR367, MIR196B, TARP, POTEE, SUMO1P3, EID3, MIR377, ANIB3, DUXAP9, CT45A1, ATXN7L3B, KIR2DL5B, ANKRD30BL, PGM5-AS1, MIR363, HNP1, MIR376B, MIR488, MIR432,
MIR496, MIR520G, MIR507, MIR509-1, MIR510, HAS2-AS1, NPS, KLKP1, LINC00589, MBOAT4, HYCC1, MIR487A, BCRP1, RASSF10, LINC00520, LINC00273, SCFV, CT47A7, ASAH2B, PAX8-AS1, SNORA7B, MIR33B, MIR449B, MIR551A, MIR552,
MIR553, MIR559, MIR562, MIR567, MIR573, MIR577, MIR578, MIR584, MIR588, MIR589, MIR591, MIR593, MIR599, MIR600, MIR601, MIR603, MIR612, MIR613, MIR616, MIR621, MIR622, MIR627, MIR628, MIR645, MIR92B,
MIR650, MIR653, SNORD118, CT47A10, CT47A9, CT47A8, CT47A6, CT47A5, CT47A4, CT47A3, CT47A2, CT47A1, TSPY3, LINC00460, MAGED4, CARMN, DEFA1B, USP17L24, USP17L25, USP17L26, USP17L27, USP17L28, USP17L29, USP17L30, C2orf92,
MEMO1P1, HULC, SPANXB1, UNC5B-AS1, TEX46, OIP5-AS1, TBC1D3, MIR766, MIR802, PSS, TMEM170B, MIR298, MIR450B, MIR934, MIR942, MIR933, MIR939, MIR365A, FGF13-AS1, TFAP2A-AS1, RAB6C-AS1, FOXO6, JMJD7, AFA1, AD11,
ZFHX4-AS1, LINC00899, MEF2B, LOXL1-AS1, TSPY10, H3P20, GNG12-AS1, MIR1284, MIR1471, MIR1915, MIR1287, MIR1249, MIR1296, MIR1256, MIR1229, MIR1207, MIR1297, MIR1228, MIR1266, MIR1245A, MIR664A, MIR1179, MIR1236, MIR1469, MIR1267,
ZEB2-AS1, MIR663B, MIR762, MIR2276, MIR761, MIR548J, LOC100422227, MIR3188, MIR1193, MIR4293, MIR4316, MIR4301, MIR3200, MIR3065, MIR1972-2, MIR3141, MIR4262, MIR3184, MIR4282, MIR3196, MIR374C, MIR3609, MIR3614, MIR3922, MIR3923,
MIR3666, MIR3617, MIR3942, MIR3908, RAD51-AS1, UBE2Q2P16, ITGB2-AS1, LINC02582, LOC100505909, LINC00963, HOTAIRM1, GAS6-DT, CBR3-AS1, LIFR-AS1, MRPS30-DT, MIR497HG, GAS1RR, TUNAR, CCAT1, LINC00707, CT47A12, SNHG16, C8orf17, LINC00458, LINC01016,
LY75-CD302, BCL2L2-PABPN1, RAB4B-EGLN2, BIVM-ERCC5, ERVK-2, MIR4469, MIR4428, MIR4458, MIR4480, MIR4530, MIR4513, MIR4485, MIR4766, MIR4665, MIR4484, MIR4443, ERVK-12, ERVK-15, ERVK-22, NNT-AS1, MIR5188, HEIH, CERS6-AS1, FSBP, CYP3A7-CYP3A51P,
ERVK-11, MYB-AS1, STARD13-AS, HOXC-AS3, HOXC13-AS, IFNG-AS1, COMETT, FOXD3-AS1, LINC01355, NPY4R2, EZR-AS1, LINC01483, LINC01787, CFAP20DC-AS1, ADAMTS9-AS1, ODC1-DT, LINC01585, LOC101930370, MIR6826, MIR6861, MIR6882, MIR8073, MIR7847, MIR6875, MIR8084,
ROCR, LOC102723971, LNCTAM34A, LINC01287, FOXC2-AS1, PERCC1, LOC105371849, LINC01614, LOC105377871, LOC108004545, TALAM1, SNORD138, LOC110283621, LOC110599580, BTG3-AS1, SIRLNT, H3P28, H3P33
